MECYSTEINE
Homo sapiens, Probes & Drugs

Targets (5):
- FBXO3 (F-box protein 3): biochemical pActivity 4.8
- CYP3A4 (cytochrome P450 family 3 subfamily A member 4): biochemical pActivity 4.4
- HPGD (15-hydroxyprostaglandin dehydrogenase): biochemical pActivity 4.6
- MAPT (microtubule associated protein tau): biochemical pActivity 4.88
- ALDH1A1 (aldehyde dehydrogenase 1 family member A1): biochemical pActivity 4.5
